Gene set: FAM174A
Species: Homo sapiens
Database: Enrichr library BioPlex 2017
Set type: proteins that physically interact with the named protein or belong to its complex
Resource: http://bioplex.hms.harvard.edu/

Genes (47):
ABHD17B, ATP12A, ATP2B2, ATP2B4, BLTP3B, CAND2, COQ5, CTU2, DNAJC11, FASTKD1, GAK, GNL3L, GOPC, GPD1L, GUF1, HARS2, HSPA12A, INTS2, LTN1, MAD2L2, MAP1S, NCAPH2, NDUFB5, NF1, NOCT,
OPA1, PDCD10, PDXDC1, PEX1, PEX19, PI4KA, PPTC7, RAD51C, SIRAL1, SLC39A11, SPAG9, SPG7, STK26, TAMM41, TMEM168, TNPO2, TRAPPC5, TTK, TUBB3, TUBB8, UGDH, ZNG1A
